Organism: Homo sapiens
Source: miEAA, NPInter mature

microRNAs (33):
- hsa-miR-15a-3p
- hsa-miR-429
- hsa-miR-21-3p
- hsa-miR-4276
- hsa-miR-30d-3p
- hsa-miR-194-3p
- hsa-miR-513a-3p
- hsa-miR-3159
- hsa-miR-499a-3p
- hsa-miR-30e-3p
- hsa-miR-1295a
- hsa-miR-4264
- hsa-miR-597-5p
- hsa-miR-2053
- hsa-miR-520g-3p
- hsa-miR-140-3p
- hsa-miR-30b-3p
- hsa-miR-567
- hsa-miR-4301
- hsa-miR-493-3p
- hsa-miR-1228-3p
- hsa-miR-30c-1-3p
- hsa-miR-15b-3p
- hsa-miR-624-3p
- hsa-miR-579-3p
- hsa-miR-4252
- hsa-miR-200c-3p
- hsa-miR-520h
- hsa-miR-3143
- hsa-miR-588
- hsa-miR-30a-3p
- hsa-miR-4282
- hsa-miR-1972

microRNA set: NAP1L3
